# KAZALD1

Organism: Homo sapiens
Source: miEAA, miRTarBase mature

microRNAs (4):
- hsa-miR-24-3p
- hsa-miR-6778-3p
- hsa-miR-6887-3p
- hsa-miR-885-3p
